Organism: Homo sapiens
Source: ChEA3 tissue library, retina
Content: genes co-expressed with the factor in samples of this tissue

Co-expressed genes (300):
AAAS, APH1A, TATDN2, DELE1, RUSF1, URM1, ARMCX6, ATP5MC2, YIPF3, COMMD6, PYGO2, TBC1D13, RP13-512J5.1, PEX11B, ATF6B, AAR2, CCDC97, INO80B-WBP1, STK16, RING1, CTD-2369P2.12, DAD1, SNX17, WDR6, SUFU,
RPL15, BANF1, MPDU1, QARS, IVD, FAM32A, OSTC, SSR2, TAF1C, ADH5, SEC24C, MMS19, SLC19A1, POLL, SPG21, ATP5PBP5, DOK4, GPANK1, RPL27, GSTT2B, MYL6B, VPS52, DBI, COPZ1, DYNLL1,
TCTN3, GMPR2, SHBG, ATRAID, BET1L, AGPAT1, SEC11A, ATP5MG, CUEDC2, DHRSX, RRAGA, RBM4, CTC-435M10.3, TMEM42, WDR83OS, CD276, SAP30BP, TRPT1, ANAPC2, RP11-468E2.1, ARNT2, PGD, UBAC2, RP11-326A19.5, CABCOCO1,
MAGED1, AP2M1, CYB561D2, CCDC74A, DPM2, BRK1, KRTCAP3, RTKN, FAM234A, APEX1, ATP5MC3, CSTB, OBSL1, TMEM179B, ATP5F1E, COQ8B, PIGU, RCCD1, SLC35B2, CCDC71, PSKH1, TMEM120A, SURF1, STYXL1, ARAF,
RNF167, DALRD3, FADS2, AKT2, PLXNB1, NSMCE1, LMAN2L, MOSPD3, COL11A2, TMEM101, ABHD4, LRRC20, AARSD1, SEC61B, SMO, ANAPC13, SERF2, MTMR14, RPS12, DXO, STARD3, BCRP3, PLPPR2, CTDSP1, PSMB5,
MUL1, TMEM60, COQ9, ESD, ATP13A1, RPL29, BAHD1, METTL9, CDPF1, RPL41, ZCCHC3, RPL37A, EEFSEC, TRAPPC2L, TRPC4AP, GNG5, PTOV1, PEX6, ITGB1BP1, MAB21L2, MEPCE, LRRC41, ZMIZ2, IL17RC, TIMM8B,
RPL24, MAN2C1, POLRMTP1, PTPA, CSNK1E, KRT10-AS1, DPAGT1, PDZD11, TMEM150A, SPPL2B, SF3B5, ARAP1, TRAPPC3, PCED1A, GSPT2, TSPAN5, TBC1D14, IDH2, ERGIC3, SRP14, TMEM258, TMEM35B, ARHGEF17, VSIG10L, POLDIP3,
INTS5, RPL10, PI4K2A, CHTF8, KLHDC8B, GPR143, GSTK1, SSNA1, RPS16, ERMAP, NIPSNAP3A, SMYD5, RPL36A, NRBP1, SAMD10, LPCAT3, NSMF, CETN2, SCAMP3, SMIM19, TMEM129, MMEL1, EPHX3, SPATA20, RWDD3,
MEN1, ZDHHC1, NAGLU, CD63, SNRPD2, RNF5, NDUFB4, RPP25L, TBCA, AC004057.1, PSMB7, TTLL4, MED24, TREX1, B3GALT6, ACADVL, FIBP, HLA-H, CHST14, SYTL3, RP11-949J7.8, BDH2, XKR8, DNAJC4, ZFPL1,
FIS1, MIF4GD, SCRN2, RNF123, CCDC61, TRAPPC2B, ITGA7, RPL10A, PHF23, ZNF446, RP11-673E1.3, TSC2, AKR7A2, RPSAP18, OSBPL7, PRMT6, TSPAN6, RPL15P3, PLXNB3, MRPL45, BAIAP2L2, TNFRSF14, RAB38, ATP5PO, GTF3A,
DVL3, CUL7, ACAA1, SULT1A3, COX7C, UNC45A, ATP5PB, EIF2B5, TMEM115, SHISA4, TADA3, WBP1, RFTN1, TMEM214, RPL34, WBP1L, INTS15, SLC5A6, YBEY, PRKCSH, SUPT4H1, DLST, UBE2R2, FNTB, SEMA4G,
SHLD1, TMT1B, IFTAP, HSD17B11, PRPF19, RPL31, RPS20, COG4, TMEM14C, B4GALT3, PEF1, SFT2D1, PCGF2, HDAC10, NCKAP5L, KATNA1, SMARCD3, HACL2, UBXN1, ST3GAL4, ZSWIM8, EDC3, CNPY3, ABCD1, GABARAP

Transcription factor: RXRB (retinoid X receptor beta)
